# SB-210313

Organism: Homo sapiens
Source: Probes & Drugs

Targets (8):
- MAPK9 (mitogen-activated protein kinase 9): inhibitor; biochemical pActivity 5.97
- MAPK12 (mitogen-activated protein kinase 12): biochemical pActivity 6.4
- MAPK10 (mitogen-activated protein kinase 10): inhibitor; biochemical pActivity 5.86
- CSNK1E (casein kinase 1 epsilon): inhibitor; biochemical pActivity 5.7
- MAPK11 (mitogen-activated protein kinase 11): biochemical pActivity 6.4
- MAPK14 (mitogen-activated protein kinase 14): inhibitor; biochemical pActivity 6.15
- MAPK13 (mitogen-activated protein kinase 13): biochemical pActivity 6.4
- CSNK1D (casein kinase 1 delta): inhibitor; biochemical pActivity 5.91
